Relations of Homo sapiens GAS2L3 in curated interaction databases, through Pathway Commons

GAS2L3 interacts with ABCE1 (BioGRID) [PMID 25659154]; AURKB (IntAct/BioGRID) [PMID 24571573]; BIRC5 (IntAct/BioGRID) [PMID 24571573]; BTF3 (BioGRID) [PMID 33644029]; CAMSAP2 (BioGRID) [PMID 34079125]; CAPZA2 (IntAct/BioGRID) [PMID 26496610]; CCDC8 (BioGRID) [PMID 24711643]; CDCA8 (IntAct/BioGRID) [PMID 24571573]; CDK1 (BioGRID) [PMID 24571573]; DCTN1 (IntAct/BioGRID) [PMID 26638075, 34079125]; ELAVL1 (BioGRID) [PMID 19322201]; ESR2 (BioGRID) [PMID 29509190]; FNDC3B (IntAct/BioGRID) [PMID 32296183]; H1-1 (IntAct/BioGRID) [PMID 30021884]; HDLBP (BioGRID) [PMID 36244648]; KIF20A (IntAct) [PMID 24571573]; MAPRE3 (BioGRID) [PMID 34079125]; MFHAS1 (IntAct/BioGRID) [PMID 29513927]; MYH9 (IntAct/BioGRID) [PMID 26496610]; MYL6 (IntAct) [PMID 32296183]; MYO19 (IntAct/BioGRID) [PMID 26496610]; NR3C1 (BioGRID) [PMID 31182584]; PLK4 (BioGRID) [PMID 27872092]; PPP1CA (BioGRID) [PMID 29669786]; PPP1CB (IntAct/BioGRID) [PMID 26496610].
GAS2L3 interacts with PRNP (BioGRID) [PMID 36543142]; RAF1 (BioGRID) [PMID 36244648]; SOX2 (BioGRID) [PMID 34732716]; SPAST (IntAct) [PMID 24571573]; TRIM25 (BioGRID) [PMID 29117863]; TRIM36 (BioGRID) [PMID 34079125]; TSR2 (IntAct/BioGRID) [PMID 32296183]; ZIC1 (IntAct) [PMID 32296183]; ZRANB1 (BioGRID) [PMID 35944360].